Organism: Homo sapiens
Source: Harmonizome dataset Pathway Commons Protein-Protein Interactions
Set type: interacting protein
Association: protein-protein associations from low-throughput or high-throughput protein-protein interaction data
Measurement: association by data aggregation

Genes (4):
CCHCR1, LIPE, FEZ1, NUCB2

Gene set: STAR
steroidogenic acute regulatory protein. The protein encoded by this gene plays a key role in the acute regulation of steroid hormone synthesis by enhancing the conversion of cholesterol into pregnenolone. This protein permits the cleavage of cholesterol into pregnenolone by mediating the transport of cholesterol from the outer mitochondrial membrane to the inner mitochondrial membrane. Mutations in this gene are a cause of congenital lipoid adrenal hyperplasia (CLAH), also called lipoid CAH. A pseudogene of this gene is located on chromosome 13. [provided by RefSeq, Jul 2008] (NCBI Entrez Gene Database, 6770)
Link: http://www.ncbi.nlm.nih.gov/gene/6770
